# voltage-gated potassium channel activity (GO:0005249)

Organism: Drosophila melanogaster
Source: FlyEnrichr library GO Molecular Function 2018
Set type: genes annotated to a Gene Ontology molecular function

Genes (15):
- eag (ether a go-go)
- Elk (Eag-like K[+] channel)
- Hk (Hyperkinetic)
- Irk1 (Inwardly rectifying potassium channel 1)
- Irk2 (Inwardly rectifying potassium channel 2)
- Irk3 (Inwardly rectifying potassium channel 3)
- KCNQ (KCNQ potassium channel)
- sei (seizure)
- Sh (Shaker)
- Shab (Shaker cognate b)
- Shal (Shaker cognate l)
- Shaw (Shaker cognate w)
- Shawl (Shaw-like)
- slo (slowpoke)
- SLO2 (slowpoke 2)
